# protein localization to cell leading edge (GO:1902463)

Organism: Drosophila melanogaster
Source: FlyEnrichr library GO Biological Process GeneRIF
Set type: genes linked to the term through PubMed papers that mention both

Genes (13):
cno Dhc64C dia ed ena Khc kug Lar Lis-1 nudE pyd Zasp52 zip
